Relations of Homo sapiens UGT1A4 in curated interaction databases, through Pathway Commons

UGT1A4 interacts with APLP2 (BioGRID) [PMID 33961781]; ATP12A (BioGRID) [PMID 33961781]; CYB5A (BioGRID) [PMID 21988832]; NIF3L1 (BioGRID) [PMID 33961781]; UGT1A1 (IntAct) [PMID 20610558]; UGT1A10 (IntAct) [PMID 20610558]; UGT1A3 (IntAct) [PMID 20610558]; UGT1A6 (IntAct) [PMID 20610558]; UGT1A7 (IntAct) [PMID 20610558]; UGT1A8 (IntAct) [PMID 20610558]; UGT1A9 (IntAct) [PMID 20610558]; UGT2B7 (IntAct) [PMID 24366439].